Organism: Homo sapiens
Source: Harmonizome dataset Reactome Pathways
Set type: pathway
Association: protein-pathway associations from curated pathways
Measurement: association by literature curation

Genes (23):
- C2 (complement C2)
- C3 (complement C3)
- C4A (complement C4A (Chido/Rodgers blood group))
- C4B (complement C4B (Chido/Rodgers blood group))
- C4BPA (complement component 4 binding protein alpha)
- C4BPB (complement component 4 binding protein beta)
- C5 (complement C5)
- C6 (complement C6)
- C7 (complement C7)
- C8A (complement C8 alpha chain)
- C8B (complement C8 beta chain)
- C8G (complement C8 gamma chain)
- C9 (complement C9)
- CD46 (CD46 molecule)
- CD55 (CD55 molecule (Cromer blood group))
- CD59 (CD59 molecule (CD59 blood group))
- CFB (complement factor B)
- CFH (complement factor H)
- CFHR3 (complement factor H related 3)
- CFI (complement factor I)
- CR1 (complement C3b/C4b receptor 1 (Knops blood group))
- PROS1 (protein S)
- VTN (vitronectin)

Set: Regulation of Complement cascade
Any process that modulates the frequency, rate or extent of complement activation. (Gene Ontology, GO_0030449)
Link: http://www.reactome.org/PathwayBrowser/#/R-HSA-977606
